# Malaria, Vivax

Organism: Homo sapiens
Source: Harmonizome dataset HuGE Navigator Gene-Phenotype Associations
Set type: phenotype
Association: gene-phenotype associations by automated GWAS curation
Measurement: genetic association by text-mining

Genes (34):
- TNFSF13B (TNF superfamily member 13b)
- ITGA2 (integrin subunit alpha 2)
- HLA-DRB1 (major histocompatibility complex, class II, DR beta 1)
- IL4R (interleukin 4 receptor)
- IL12RB1 (interleukin 12 receptor subunit beta 1)
- IL4 (interleukin 4)
- GSTP1 (glutathione S-transferase pi 1)
- IL2 (interleukin 2)
- HLA-DQB1 (major histocompatibility complex, class II, DQ beta 1)
- G6PD (glucose-6-phosphate dehydrogenase)
- IL12A (interleukin 12A)
- CD40 (CD40 molecule)
- IFNGR1 (interferon gamma receptor 1)
- FYB1 (FYN binding protein 1)
- HMOX1 (heme oxygenase 1)
- TRIM5 (tripartite motif containing 5)
- ACKR1 (atypical chemokine receptor 1 (Duffy blood group))
- CD40LG (CD40 ligand)
- IL1B (interleukin 1 beta)
- IL10 (interleukin 10)
- TNF (tumor necrosis factor)
- IL12B (interleukin 12B)
- VDR (vitamin D receptor)
- PTPN22 (protein tyrosine phosphatase non-receptor type 22)
- IL6 (interleukin 6)
- TNFRSF1A (TNF receptor superfamily member 1A)
- P2RX7 (purinergic receptor P2X 7)
- IFNG (interferon gamma)
- IL13 (interleukin 13)
- SP110 (SP110 nuclear body protein)
- HBA1 (hemoglobin subunit alpha 1)
- GNAS (GNAS complex locus)
- ITGB3 (integrin subunit beta 3)
- CXCL8 (C-X-C motif chemokine ligand 8)
